Organism: Homo sapiens
Source: Enrichr library TargetScan microRNA 2017
Set type: predicted targets of a microRNA
Resource: http://www.targetscan.org/

Genes (1588):
B3GNT9, VIPR2, ASAP3, CORIN, TSPAN3, USP46, FERRY3, UNC5D, ACSL5, RAB3D, NETO1, FAABTP, CCDC116, TP53TG3B, PLEC, TIFA, EIF4E3, NUTM2D, FBXL20, LCP1, RAD52, ZBTB47, POLH, MIEF2, ZBTB11,
NPTXR, SNX20, EPB41L5, HTR2A, COPS8, ACOT7, IGFBP7, LPGAT1, TUBG2, FLNA, DDX3X, IRAK2, TTC39A, ARHGAP42, HPGDS, ABHD5, LASP1, STAM2, PRR27, ANKRD18A, TCEAL4, BPY2, SPATA13, HMGB1, GPX1,
TMT1B, DMD, METTL2A, MMP24, GRM2, CSRP1, PLD1, TSPAN2, NUDCD3, RAB27B, MANBAL, CASQ2, AP4E1, BTN3A2, CYFIP1, FABP2, ELMOD2, SLC7A5, TMEM260, SCGB1C1, PRKAB1, ACVR2B, ZNF469, RNF43, ALS2CL,
PAQR3, TRAM2, CORO2B, POF1B, KCNJ9, TSPAN18, HDHD3, LRPAP1, SOST, PEAR1, EMP2, DCUN1D5, CD9, KCTD20, PRUNE1, ZNF354C, ZNF512B, PCDHB13, OR7A5, PCLO, C1orf56, ABCC9, DBF4B, ANGEL2, PSEN1,
MIMS2, DTX4, PARP9, CSMD3, TACR1, ASCL2, GLIS2, INTS7, ABI2, ZNF781, ANK2, HYCC2, OTULINL, MSN, TMCO4, FBXL17, KRTAP4-1, ARHGAP20, G2E3, TCF19, DRP2, KLF15, COL9A1, LAMA3, SLC60A1,
USP30, CC2D1B, DDTL, CXCR1, CBR4, SYT2, GJB4, TMEM82, WWC1, MGAT3, TMCC1, NIFK, PCDHB12, TM9SF3, HM13, ACP3, ZNF621, PPP3CB, GALNT15, AKR7L, SEMA3E, ERG, KANSL1L, ALPI, APOBEC1,
KITLG, HOXB13, NAV2, PDK1, PPP2CB, IGSF8, ABCF1, ST8SIA4, PAK6, TAF5, DENND6A, XKR4, PLAA, BCL2L11, IPCEF1, CTPS1, EGR2, MUS81, ADAMTS5, RNF212, GCNT2, PLEKHA5, ADNP2, MOB1B, GAP43,
ULBP1, TSPAN14, SCAMP1, RAP1GAP2, CCDC142, IL18BP, WDR93, IKBIP, CCT5, FGD4, AKR1B1, CYP20A1, TUT7, IFT80, ETV1, CBLL1, KCNN3, CASR, TENM4, SPATA6L, ZBTB10, TMPRSS11D, SNX27, PTPN9, UBA5,
TOR1AIP2, NKAIN1, SIRPB2, PRR20C, TRIM25, SZRD1, CCP110, MCF2L2, ADH6, ITPRIPL2, AMER1, UTP25, SMAD4, ZMYND11, ESR1, PLSCR3, ZNF737, MADD, RABGEF1, ACVR1C, DEFB132, COL9A2, WDR17, PPM1A, SUV39H1,
MMD, C5orf63, BRPF3, ARPIN-AP3S2, CD300A, RASSF3, HELZ2, RTF2, XYLT1, EOLA2, DZIP1, ZNF827, CYCS, VPS45, SEMA6D, PDE6A, AAK1, PURB, YOD1, COX7A2, CERK, MROH9, GAREM2, UBE2V1, ZNF24,
TMEM254, PRMT2, FKBP5, KLHL3, MFN2, PPIA, GRPEL2, ONECUT2, ZNF276, BLTP3A, FAM217B, ARHGAP11A, SULF2, PXT1, SREK1IP1, NMT1, PCDHGA8, UPF2, C9orf85, PGM2L1, RAB3B, BMPR2, NUDT16, NR4A3, ST8SIA2,
MLLT10, GRAMD1A, PMP2, NAPEPLD, MMGT1, RGPD4, SASH3, MAP3K14, PDZD7, AGO1, CRISPLD1, PCDH11X, NKD1, GRK3, CYP2C8, C8orf44, USP48, PLXNA4, C1orf21, AASS, KLHL24, CIDEB, GEMIN8, RRAD, RABIF,
BMP8A, APPL1, KLRC2, MEX3A, C19orf12, PATE4, RASSF6, NR5A1, RGPD6, KCND3, FAM216B, BCL2L15, CDH13, UGGT1, KMT5B, B3GNT2, MYSM1, ABCA4, ATXN1L, NSD2, MPEG1, TCHHL1, GABRP, MRAS, GAB3,
NEDD1, MCM9, FYB1, NTMT1, SOX13, CAMSAP1, RAB2B, KCNK5, STAG3L4, PTCD2, PCDHGB6, NMNAT2, SLC16A2, PCDHGA10, SP100, SYT1, TMEM170B, MIB1, HRCT1, PRR20B, CXADR, ADGRG4, CNGB1, CDC42EP4, RFFL,
RBM14, CACNA1I, PML, ZNF471, LMBRD2, EHMT1, RAB11FIP2, TMEM181, UQCRQ, PA2G4, SLC11A2, AFAP1L2, SCRN1, ZNF70, FAM131A, DCPH1, GPR85, INHBE, IL1R1, DHX8, SERPINB9, SLC8A1, SOX11, RNF19A, CLMN,
LONRF1, RASGRP3, CHODL, RHOU, ENTPD7, ADGRL4, CACNA1E, DUXA, NMD3, TMOD2, GOLGA6C, AMPD3, ABLIM1, IGFBP5, CSRNP3, JMJD6, INTS14, TMEM109, ATF7, YY2, GMIP, PRR20E, FKRP, SHE, PITPNM3,
ANO3, ABCC4, TIMELESS, FKBP9, FCHSD2, BPY2B, VPS26B, LRP8, FNBP1L, PRICKLE1, DNAL1, HAPLN1, NUDT19, ANKRD26, BICRAL, PEDS1-UBE2V1, SLCO1A2, LMF2, TMEM26, PIM2, RAG1, DOCK5, RAB10, ALPP, FKBP3,
DVL3, MEF2C, TRMT10A, NUP214, CLDN19, LARP4B, ZKSCAN3, FGF11, SPIN3, RGPD8, PCDHGC4, APLF, TIGIT, KCNQ4, PCDHGB1, GABRE, PNPO, G6PC2, SEPTIN2, TRIM13, ALKBH4, ZFAND1, MOBP, RAPH1, INA,
CYP3A5, MINAR1, POLR2L, SAA2, ATP2B3, WIPF1, PDLIM2, REV3L, ZC2HC1C, PLEKHG2, DENND1B, DCLRE1C, BEAN1, CD2AP, ARPC5, PTAR1, AARS1, TMC7, GFER, PRRC2C, MGME1, KLK6, CADM4, TRMT9B, ZNF493,
SPATA16, PRIMA1, C10orf105, SPATA6, PTGS1, FRAS1, HEMK2, PPARA, C3orf62, SHISA9, EXTL2, RAPGEF4, PRKN, ZFP30, FMNL2, CNKSR2, RGPD5, XPC, TCEA1, SLC25A44, MRPS14, MASP1, CD180, DLEC1, BLOC1S3,
ATP6V1E2, PCDHGB2, MCTS1, SLC10A2, MRPL10, SSR1, SFRP1, FBXO48, OTX1, PPARGC1B, SOCS6, ZNF654, HAAO, TNFRSF12A, PRLR, CDKN2A, SLC35D1, TSC1, DYNC1I1, PLA2G4E, WLS, DCAF16, PRH2, RBMS2, WWC3,
SLC16A9, SFXN2, ACKR4, AP3S2, TBX19, NDC1, C3CER1, RBMS3, ARF1, STUM, MRPS18C, KRABD4, BTBD9, CTPS2, PLEKHA8, PRKCG, SAMD9, ASB4, TMEM237, NFYA, NAA15, CXCR2, SUPT7L, ALDH1A2, RPGRIP1L,
RASGRP1, SLC29A3, ZNF275, LSG1, GUCD1, SLC28A3, NRG2, ZNF793, CD59, BPY2C, ARHGAP19, IFIT2, CCDC57, SPG21, CCNE2, FPGT-TNNI3K, MLH3, ALOX15B, RMND5B, KCTD16, ECHDC1, FOXP2, ST3GAL3, RAB36, ERVV-1,
ABCG2, CTDSPL, EFCAB5, ITGB4, GNL1, NEDD4, PAK1, TMTC2, ZNF704, ARHGAP33, TDRD6, GPR180, MOB3B, MAN2A2, TMED10, TESMIN, ANAPC13, PRR11, CD226, KATNBL1, OLFML3, SERF1A, LRAT, MT-TP, TACC1,
PARVA, SORCS3, KRR1, FOXN1, DNAJC15, PHKG2, PRR20A, UBE3C, SLCO2B1, ZNF609, NUP93, CARINH, GAB2, NIPA1, NCSTN, TBX15, LGI3, SLC16A10, ARSA, PRTFDC1, CKAP2, GOLGA6A, TMEM87B, SHROOM4, EMSY,
AHCYL2, RBM3, PHF5A, STX7, RS1, ATPAF1, EYA3, NEBL, SMOC2, SPTLC2, RNASEL, RGPD3, RYBP, RTN1, PDX1, SYT16, RPRD1B, DPY19L2, E2F5, CDR2L, LINC02897, OPA3, RIOK3, CCDC149, FDX1,
PTCHD1, GLI3, FAN1, ATG4B, DCDC1, KLHL42, CCDC88A, NTNG1, DBT, CLDN2, HSD17B13, WTAP, ZDHHC20, PARP11, TSC22D3, PDE11A, INKA2, COL11A1, TCTA, RNF141, AK2, OGDH, MED27, LAMC1, SSH1,
PRR12, IRS1, EHHADH, CD28, NUP43, SPRN, MED13, GSDMA, CDC42SE2, NEMP2, TET1, GTF2H5, ABCG4, FAT3, IFT57, PHF19, UGT8, CHL1, TREM1, PSMB2, FAXC, HSD17B12, MRAP2, CARD10, BBX,
SH3PXD2A, PRPF38B, ZNF84, APH1A, DCAF17, PSMF1, UAP1L1, WFIKKN2, ARGLU1, FMO3, THBS2, PDE4D, GCC1, ANKRD13C, LMAN1, UBE2G2, ALX4, RFX3, SMN1, CMIP, SIK2, TKFC, STRBP, TFDP2, ST18,
H2AJ, ASXL1, RALA, ZDHHC3, LRRC47, ZNF623, MVB12B, TLCD2, PRPF40A, MGAM, ITGAV, BTN3A3, MTDH, ZMYM2, NUFIP2, GSPT1, VSIR, ZNF365, PPP1R12A, INAVA, INHBC, CCBE1, MTPAP, ERCC4, METTL4,
SDS, ADCK1, SP1, TMEM33, TRMT11, DHFR, STARD4, GSTM2, C7, TMEM201, CD83, NT5DC1, SLC49A4, VDAC1P5, TBC1D28, THADA, SERPINB2, SERF1B, MBD4, KLHL20, ZNF829, PCDHGA4, AGO3, ZNF254, M1AP,
ATXN1, STON1, HHLA2, KRTAP1-5, ADIPOQ, MAPKAPK2, FBLN1, IL7R, TENM1, FGF2, KCNC1, LCOR, IRGQ, NPDC1, CRTC3, PCDHGA2, RNF169, RLN1, C21orf58, GCSAM, SMOX, CCND3, SMAP1, PIK3C2A, KRTAP5-4,
EFHC1, H3-3B, MAL2, LCORL, TOP2A, OR51E1, KAZN, HMGA2, THSD4, ZNF398, IFNAR1, GK5, MDM4, BHMT, WDR91, FLYWCH1, SPTSSA, VRK2, FAM53C, IDE, PRXL2A, CUX1, ENPP1, KXD1, PADI2,
AWAT2, EPHA5, LUZP1, TAFA4, RNF170, APPBP2, C22orf23, PLXDC1, CCR4, SNX4, CEACAM6, H2AZ2, SPINDOC, KRTCAP3, ABHD13, PCDHGA5, ARMH3, KLB, PCP4L1, DPH2, BCL2L13, LYNX1, ZNF75D, FZD3, ATP8A1,
RALGPS1, GATM, TMEM196, TMEM62, ADAT2, FOXL2, NDST1, FAM110C, TRUB1, TMEM63C, PLPP6, KSR1, LTBR, PCSK6, FOXH1, IFI30, SRGAP3, RIMKLA, EOLA1, GPR173, BACH1, PTGER4, ZNF770, C3orf70, EEF2K,
OTULIN, NFASC, PIPOX, KCNA6, PDE5A, TMIE, SMIM15, ASB13, TNF, WNT5A, PLAUR, GK, JOSD1, SPRY3, FTO, PDK3, NEK2, SHROOM3, NXT2, MAVS, MICOS10, TSPAN12, UFD1, PKM, C6orf89,
HMGN4, F2RL2, VSTM4, NCMAP, ZNF705A, DMC1, KDELR2, PPP1R16B, ZNF512, PCDHGA9, INF2, GBP4, GPRC5B, GSTM1, N4BP1, RLIM, NMNAT1, DTL, SH2D7, VOPP1, SH3GLB2, ZNF367, QRSL1, TSPYL2, FBXO32,
PERP, AKAP5, CD209, MCF2L, PPM1J, BET1, ADAMTS2, WASF1, FUCA2, OSBPL6, TPCN2, TNFRSF21, WDFY3, PCDHGB3, TBC1D24, FMNL3, SH3BP2, BBS1, ERC2, PGR, SEPTIN11, PSME3IP1, TET2, MTRF1L, CYP4F2,
ERGIC1, WNK4, EGFR, KCNMA1, ALKBH5, ZMYM4, KCTD14, PCDHGA12, PROM2, VMA21, KLRK1, TINAGL1, ZFAND6, AARD, DGKQ, RHOB, TBX5, KNOP1, BEND4, DELE1, ZNF814, MKI67, SPACA4, ALDH3B1, FADS2,
PABIR1, NOL4, AWAT1, AMFR, GFPT1, ANTXR1, KATNAL1, C8orf33, OTUD4, PRSS12, SMDT1, IGF2, ZNF747, ZNF557, KIF13B, DPYSL3, ZNF117, TRPM7, ZC3H11A, SCD5, ING4, OCRL, ELF1, RAB6B, CCSER2,
SF3B3, MRPS25, ENY2, IPO9, PDE6B, ARHGEF35, ZNF678, RHPN2, RBM25, ZC3H6, NUDT4, PIP5K1B, ANKRD17, ATP1B1, EFEMP1, AFAP1, HP1BP3, ZNF772, NANOS1, PELI2, KPNA1, VEZF1, CYFIP2, ARMCX3, DYNC1LI2,
ATP6V0A2, KIAA0319, ST3GAL2, SYPL2, SFMBT2, TFAP2B, CTSO, MAN1A1, LCMT2, TMCC2, KIAA1328, LYRM2, PKHD1, ACTR1A, GABBR2, TMEM120B, COX15, DIP2B, DDHD1, CUL3, MYCL, EPB41L4A, ARL15, IRAK4, PALM2AKAP2,
NDE1, PBX1, PCDHGB5, DDHD2, TANC2, FAM219A, KIF1B, FLCN, EGFL8, CD84, JAK3, TVP23B, BLTP1, ADAM10, PARD6B, AP2B1, CNNM3, DHX33, TUSC3, BCAP29, FAM13A, ABCA1, FXR1, NCALD, NDUFC2-KCTD14,
GCC2, GOLGA6B, GABRA4, RSAD2, MLEC, CNTF, RGS7BP, CDH12, ACSL6, TASOR, PCDHGA6, PTTG1IP, SSH2, HMGB3, ATP8B4, MED9, DYRK1A, CBLN3, MBD1, GLYATL1, ARC, RALGAPA2, CYB5R5, PLEK, CD93,
FNDC11, SLC44A2, PPP1R11, CTXN2, FADD, INSM2, SEMA3G, OPHN1, ZNF43, KCNJ10, SUGCT, PTAFR, IL2RB, H6PD, ZNF25, KCTD21, APLP2, LMNTD1, GBE1, FAM168B, MAP3K2, PBOV1, GNB3, CPT1A, ICMT,
SLFN11, TOR3A, ZBBX, APBA1, ZBTB38, TRIL, IFNK, H1-7, VSTM1, LRP2BP, AGPAT4, TMEM52, GLB1L, ENPEP, ITSN1, SPRY4, TTYH3, ARL10, SMN2, ATG14, SLC3A2, IL17RA, RHBDF2, CPM, NUP50,
ALDH1L2, SLC52A3, WIPF2, SMARCAD1, LRRC8C, PCDHGB4, CBX7, IL27RA, GOLGA6D, GREM1, TOM1L2, MISO1, CORO2A, ANKS6, ACOT13, CHCHD3, SEMA4D, STXBP4, ARHGAP17, LCE1E, PRRX1, SHB, MRI1, TNNI1, UGT3A2,
AKAP19, DPP10, RRM2, CEPT1, NNAT, VSIG1, ARTN, PANK1, RPS24, RPRD2, SYNPO2L, CCDC50, FPR3, GOLGA2, CBL, VAPA, STING1, TEF, CD274, PKNOX1, MFSD6, PCDHGC3, SLC8A2, MAP4, PDCD11,
SV2A, TMPRSS5, CD58, KLRC4-KLRK1, AGBL4, HEG1, SLC29A4, F5, KATNAL2, TNFSF10, TMTC3, PPP1R3B, ZNF671, DCP2, PCDH11Y, TBC1D2B, PLA2G6, USP32, ARHGEF7, CCSER1, TNFSF4, DCAF12L1, KLF9, LPCAT2, IREB2,
NTRK2, RAB11FIP5, CLCN5, HECA, TRIOBP, NAV1, OLFML1, ZNF473, ACVR1B, DSG2, MRPL19, TRDN, PDE7A, MECOM, PLEKHG4B, GDAP2, SLC46A1, ARHGEF9, AGPS, SLC71A1, BMP3, RFWD3, PCDHGC5, NUTM2G, RMI1,
SPTBN1, CXCL13, ERMN, USP22, NEURL1B, KCTD12, TMEM164, SLC24A2, GBA3, PPFIBP1, FNDC3B, SUSD3, ANKRD28, CASK, TIE1, SMC4, SYT9, CEBPD, NFX1, LNX2, REXO1L1P, EML6, SMC1A, DYNLT3, CDKN2B,
ORAI2, RNF24, GJC1, VWA1, SRRM4, TEDDM1, CEP20, LINC02908, SLC6A1, UNC119, CCDC9B, MAB21L1, SCOC, SHC4, SDC2, GMNC, ZNF615, WSCD2, SF3A1, PRR20D, RBFOX1, CALM1, TARS3, CLIP3, SNX21,
JUP, ALDH8A1, KIAA0040, FREM2, NOTCH2NLA, ZNF10, GRM1, ZNF286A, ALOX12, PODN, TFCP2L1, EDA, CALCRL, ZNF682, KRT4, APIP, RNF144A, SERPINA10, AMER2, PENK, NPR3, FBXW2, ABHD17B, TOMM34, LCA5,
NCEH1, SHISA7, PLB1, PPIP5K1, ACER3, KIAA0513, CHIC1, LIAS, MAPK1, CHRD, PJA2, FCHO2, CACNA1D, OGN, EYS, PCDHGA7, KATNIP, C1R, CPN2, DYRK1B, NAMPT, CES2, METAP2, ABT1, SAP30L,
STK16, HRH4, TG, CNKSR3, LARS2, TOMM40L, ENDOD1, CEP104, KCNV1, STX17, HLA-F, CD2BP2, PCDHB7, SORCS1, LHFPL2, PTPN7, LIMS2, VEGFC, GJA3, SLIT1, MLLT6, SMYD4, SELENOF, NECAP1, MAT1A,
CYP2S1, SOX8, SNN, PLCL1, EIF4EBP2, BORCS7, SEL1L, GUF1, SMCR8, PHACTR2, CLCC1, SORL1, ZNF800, WASF3, CYP4F3, SLFN13, IDS, RTN2, VAX1, IQGAP1, SNX29, TVP23C, PCDHGA11, TNK1, SUSD6,
FSTL4, JDP2, ZNF664, GAS7, MATR3, ST6GAL2, NHLRC2, USH2A, OLFM4, DDIT4L, TTYH1, HMGN5, PDCD1LG2, SYNPO, EPOR, RMDN3, RASA3, PSMB8, RNF222, PDZD2, ELOF1, THSD7A, LENG8, NFRKB, GTPBP2,
KDELR1, TLR10, DIPK2A, SDC3, SYT13, ASPH, TMEM119, TMEM95, HEY2, P2RX7, DHRSX, HBS1L, TNNI3K, SCRN3, MBD5, HTT, SORBS1, TLCD4, ZC3H10, CASD1, DNMBP, KLF6, YIPF6, RAB35, PIP4K2B,
CNTN2, SMARCC2, TYW5, LRRTM2, RPP14, FAF2, SETBP1, BACE1, DCX, CD68, PRR14L, AFAP1L1, RTKN2, NBPF3, STK38L, TMEM140, LSM12, CLLU1, CDK6, SELENOM, RECQL5, SLC26A9, PCDHGA3, RIMBP2, GCNT3,
ADGRE2, SLC22A15, PPP1R12B, ZNF710, TIMM10B, TTC28, BTN2A1, GPSM3, ZNF709, EIF2S2, ZBTB26, NLN, IPPK, SAMD12, ITGBL1, UROD, MTOR, MIEF1, GNPTAB, APOL4, CCR1, ZEB1, AFG2A, MAGOHB, PLEKHB1,
ZNF697, SMU1, FYRD1, ZKSCAN8, CMPK1, RIC1, CCND2, FRMD4B, CNNM2, ZNF214, CEACAM1, CCNJ, KCNIP3, TGFBR1, ARSB, UCHL5, SHANK2, BCL2, NOTCH2, SEL1L2, PCDHGA1, METTL16, MALL, CDH6, PAIP2B,
FAM91A1, KCNE1, ANKRD23, DMTF1, NR1I2, OAS2, HSF4, ABCD4, FAM120C, ABHD4, CMTM4, TRPM1, CPPED1, ABRA, GABRA5, NKAIN3, MAPRE1, LYRM7, CLDND1, IGSF11, ZNF626, ITPKA, CYTH4, ZNF264, SKAP2,
NEURL1, RAB31, MC2R, CALN1, CDC42, PTGES3, FBXL18, DDX3Y, CLCN2, PRDM15, ATP2A2, PGRMC1, SH3TC2, DSG1, PCDHGB7, ACSM1, NAPB, N4BP2, HOOK3, S100A9, ZNF250, SIX4, GKAP1, AGAP2, ZNF286B,
SLC12A6, PHYHIPL, PODXL, EMB, IQSEC3, THUMPD3, MSL3, DISC1, KRTAP10-12, KIN, ADAMTS16, MXD3, OXSR1

Gene set: hsa-miR-4727-3p
